Organism: Pseudomonas aeruginosa PAO1
Source: Gene Ontology annotations
Aspect: molecular function
Evidence codes: IBA biological aspect of ancestor

Genes annotated directly (2):
- PA0404 (Holliday junction resolvase): enables, IBA
- polB (DNA polymerase II): enables, IBA

Further genes annotated to more specific terms (4):
crc, PA4172, sbcB, xthA

GO term: 3'-5'-DNA exonuclease activity
Catalysis of the sequential cleavage of mononucleotides from a free 3' terminus of a DNA molecule.
Identifier: GO:0008296
Synonyms: 3'-5' exodeoxyribonuclease activity; 3'-5'-exodeoxyribonuclease activity
Parent terms: is a 3'-5' exonuclease activity; is a DNA exonuclease activity, producing 5'-phosphomonoesters
Child terms with annotated genes: single-stranded DNA 3'-5' DNA exonuclease activity (1); double-stranded DNA 3'-5' DNA exonuclease activity (3)
